Organism: Homo sapiens
Source: miEAA, NPInter mature

microRNAs (8):
- hsa-miR-331-3p
- hsa-miR-125b-5p
- hsa-miR-4319
- hsa-miR-382-5p
- hsa-miR-106a-3p
- hsa-miR-125a-3p
- hsa-miR-375-3p
- hsa-miR-154-3p

microRNA set: RP11-585P4.5
